Disease: atrial heart septal defect 2
Species: Mus musculus
Database: Rat Genome Database disease ontology annotations
Description: An atrial heart septal defect type 2 that has material basis in heterozygous mutation in the GATA4 gene on chromosome 8p23.
Identifier: DOID:0110107
Synonyms: ASD2; Atrial Septal Defect 2
Parent terms: is a autosomal dominant disease; is a atrial heart septal defect
Evidence codes: IAGP association of genotype and phenotype; ISO sequence orthology

Genes annotated directly (1):
- Gata4 (GATA binding protein 4): IAGP from MouseDO; ISO from CTD; ISO from OMIM; 1 more
